Set: PMC4132729-supp Gku611 nar-00872-x-2014-File011.pdf-8-ZNF680 ZNF680
Species: Homo sapiens
Database: Enrichr library Rummagene transcription factors
Study: PMC4132729
Set type: gene sets mined from supplementary tables of open-access papers
Resource: https://rummagene.com/

Genes (17):
ZNF397, NCBP1, GLIS3, VSX1, ZNF773, FOXJ1, MYCN, ZSCAN5A, ZSCAN5B, TCF7, CUX2, CHD2, ZSCAN5C, FOXS1, ZSCAN5DP, FOXO4, ZNF419
